microRNA set: actin filament bundle distribution (GO:0070650)
Species: Mus musculus
Database: miEAA, GO Annotations indirect mature

microRNAs (12):
- mmu-miR-30e-5p
- mmu-miR-301b-3p
- mmu-miR-3473d
- mmu-miR-124-3p
- mmu-miR-141-3p
- mmu-miR-223-3p
- mmu-miR-674-5p
- mmu-miR-24-3p
- mmu-miR-19b-3p
- mmu-miR-668-3p
- mmu-miR-340-5p
- mmu-miR-200a-3p
